Organism: Mus musculus
Source: Gene Ontology annotations
Aspect: cellular component
Further genes annotated only to more specific terms: 873
Evidence codes: IDA direct assay; IEA electronic annotation; ISO sequence orthology; ISS sequence or structural similarity

Genes annotated directly (3):
- Cx3cr1 (C-X3-C motif chemokine receptor 1): located in, ISO
- Rit2 (Ras-like without CAAX 2): located in, IDA (part of inner nuclear layer of retina) PMID:23805044
- Elovl5 (ELOVL fatty acid elongase 5): located in, ISS; IEA; ISO

GO term: dendritic tree
The entire complement of dendrites for a neuron, consisting of each primary dendrite and all its branches.
Identifier: GO:0097447
Parent terms: is a neuron projection; part of somatodendritic compartment
Child terms with annotated genes: dendrite (874)
